DNA replication (DNA repli)
Therapeutic Target Database, successful target



Drugs by highest clinical status
Approved: Elliptinium acetate (modulator); Chlorambucil (intercalator); Daunorubicin (modulator); Ozenoxacin (inhibitor)
Phase 3: DFP-10917
